microRNA set: GPATCH8
Species: Homo sapiens
Database: miEAA, miRTarBase mature

microRNAs (52):
- hsa-miR-497-5p
- hsa-miR-5196-5p
- hsa-miR-4433b-5p
- hsa-miR-19b-1-5p
- hsa-miR-557
- hsa-miR-590-3p
- hsa-miR-19a-5p
- hsa-miR-4307
- hsa-miR-302c-5p
- hsa-miR-4257
- hsa-miR-6847-5p
- hsa-miR-16-5p
- hsa-miR-4646-3p
- hsa-miR-19b-3p
- hsa-miR-507
- hsa-miR-655-3p
- hsa-miR-4506
- hsa-miR-4433a-5p
- hsa-miR-195-5p
- hsa-miR-7977
- hsa-miR-543
- hsa-miR-148a-3p
- hsa-miR-223-3p
- hsa-miR-424-5p
- hsa-miR-548an
- hsa-miR-429
- hsa-miR-15b-5p
- hsa-miR-6828-5p
- hsa-miR-8084
- hsa-miR-2355-3p
- hsa-miR-33a-3p
- hsa-miR-130b-3p
- hsa-miR-15a-5p
- hsa-miR-545-3p
- hsa-miR-200c-3p
- hsa-miR-4747-5p
- hsa-miR-3680-3p
- hsa-miR-200b-3p
- hsa-miR-2053
- hsa-miR-4328
- hsa-miR-552-5p
- hsa-miR-19b-2-5p
- hsa-miR-3613-3p
- hsa-miR-374c-5p
- hsa-miR-569
- hsa-miR-548p
- hsa-miR-6838-5p
- hsa-miR-3143
- hsa-miR-450b-5p
- hsa-miR-124-3p
- hsa-miR-1183
- hsa-miR-5582-5p
